Organism: Sus scrofa
Source: Gene Ontology annotations
Aspect: biological process
Evidence codes: IEA electronic annotation

Genes annotated directly: involved in, IEA (4):
CXCL8, EXOC2, FUCA2, EXOC7

Further genes annotated to more specific terms (1):
ITGAV

GO term: regulation of entry of bacterium into host cell
Any process that modulates the frequency, rate or extent of entry of bacterium into host cell.
Identifier: GO:2000535
Synonyms: regulation of bacterial entry into host cell; regulation of invasion of bacteria into host cell
Parent terms: is a modulation by symbiont of entry into host
Regulates: regulates entry of bacterium into host cell
Child terms with annotated genes: negative regulation of entry of bacterium into host cell (1)
